# Sturge-Weber syndrome

Organism: Danio rerio
Source: Alliance of Genome Resources disease annotations
Evidence codes: IEA electronic annotation

A vascular disease characterized by intracranial vascular anomaly, leptomeningeal angiomatosis, facial cutaneous vascular malformations, and glaucoma that has material basis in somatic mutation in the GNAQ gene on chromosome 9q21.2.

Associated genes (5):
- fn1a (fibronectin 1a): marker via orthology, IEA based on FN1 (Hsa)
- fn1b (fibronectin 1b): marker via orthology, IEA based on FN1 (Hsa)
- gnaq (G protein subunit alpha q): implicated via orthology, IEA based on GNAQ (Hsa)
- mmp2 (matrix metallopeptidase 2): marker via orthology, IEA based on MMP2 (Hsa)
- mmp9 (matrix metallopeptidase 9): marker via orthology, IEA based on MMP9 (Hsa)

Identifier: DOID:0111563
Synonyms: angiomatosis oculoorbital-thalamic syndrome; encephalofacial angiomatosis; encephalofacial hemangiomatosis syndrome; encephalotrigeminal angiomatosis; fourth phacomatosis; leptomeningeal angiomatosis
Parent terms: is a hemangioma; is a Neurocutaneous Syndromes; is a Angiomatosis
